microRNA set: Sdc2
Species: Mus musculus
Database: miEAA, miRTarBase mature

microRNAs (7):
mmu-miR-324-3p, mmu-miR-26a-5p, mmu-miR-183-5p, mmu-miR-223-3p, mmu-miR-141-5p, mmu-miR-200c-5p, mmu-miR-96-5p
